Organism: Homo sapiens
Source: HGNC gene groups

Members (9):
SP1, SP2, SP3, SP4, SP5, SP6, SP7, SP8, SP9

Gene group: Sp transcription factors (SP)
References: PMID:15820306.
Identifier: HGNC group 755
